Organism: Saccharomyces cerevisiae S288C
Source: Saccharomyces Genome Database phenotype annotations

Genes whose perturbation gives this phenotype (7):
- HPR1 (Hpr1p): null, systematic mutation set PMID:23151179
- PXP3 (Pxp3p): null, systematic mutation set PMID:23151179
- PPQ1 (protein-serine/threonine phosphatase): null, systematic mutation set PMID:23151179
- YBL094C: null, systematic mutation set PMID:23151179
- MSM1 (methionine--tRNA ligase MSM1): null, systematic mutation set PMID:23151179
- SYF2 (Syf2p): null, systematic mutation set PMID:23151179
- PAU13 (seripauperin PAU13): null, systematic mutation set PMID:23151179

Phenotype: chemical compound accumulation: increased (phosphorus(1+))
Parent terms: is a chemical compound accumulation: increased
